Relations of Homo sapiens RNF38 in curated interaction databases, through Pathway Commons

RNF38 interacts with ACTN4 (BioGRID) [PMID 35568845]; AHNAK (BioGRID) [PMID 30836988, 35568845]; ALOX12B (BioGRID) [PMID 35568845]; ARL6IP4 (BioGRID) [PMID 35568845]; ARPC5L (BioGRID) [PMID 35568845]; ATP5PO (BioGRID) [PMID 35568845]; ATXN1 (IntAct) [PMID 32814053]; BASP1 (BioGRID) [PMID 35568845]; BLMH (BioGRID) [PMID 35568845]; CAPZA2 (BioGRID) [PMID 35568845]; CAPZB (BioGRID) [PMID 35568845]; CCT5 (IntAct) [PMID 32814053]; CD109 (BioGRID) [PMID 30836988]; CD59 (BioGRID) [PMID 35568845]; CNBP (BioGRID) [PMID 35568845]; CORO1C (BioGRID) [PMID 35568845]; CTSD (BioGRID) [PMID 35568845]; CYSRT1 (IntAct/BioGRID) [PMID 32296183]; DBN1 (BioGRID) [PMID 35568845]; DCD (BioGRID) [PMID 30836988]; DSC3 (BioGRID) [PMID 35568845]; DTX3 (IntAct/BioGRID) [PMID 22493164]; DZIP3 (IntAct/BioGRID) [PMID 22493164]; EFHD2 (BioGRID) [PMID 35568845]; ELAVL1 (BioGRID) [PMID 19322201].
RNF38 interacts with ENO1 (BioGRID) [PMID 35568845]; FLII (BioGRID) [PMID 35568845]; GGCT (BioGRID) [PMID 35568845]; GNG12 (BioGRID) [PMID 35568845]; H2AZ2 (BioGRID) [PMID 35568845]; H2BC11 (BioGRID) [PMID 35568845]; H3-3A (BioGRID) [PMID 35568845]; H3-3B (BioGRID) [PMID 35568845]; HSPA5 (BioGRID) [PMID 35568845]; HSPA9 (BioGRID) [PMID 35568845]; HTT (IntAct) [PMID 32814053]; KPNA4 (IntAct) [PMID 37219487]; KPRP (IntAct/BioGRID) [PMID 32296183]; KRT16 (BioGRID) [PMID 35568845]; KRT17 (BioGRID) [PMID 35568845]; KRT27 (BioGRID) [PMID 35568845]; KRT7 (BioGRID) [PMID 35568845]; KRT8 (BioGRID) [PMID 35568845]; KRTAP10-8 (IntAct/BioGRID) [PMID 32296183]; KRTAP11-1 (IntAct/BioGRID) [PMID 32296183]; KRTAP19-5 (IntAct/BioGRID) [PMID 32296183]; KRTAP21-2 (IntAct/BioGRID) [PMID 32296183]; KRTAP6-2 (IntAct/BioGRID) [PMID 32296183]; KRTAP7-1 (IntAct/BioGRID) [PMID 32296183]; KRTAP8-1 (IntAct/BioGRID) [PMID 32296183].
RNF38 interacts with LASP1 (IntAct/BioGRID) [PMID 32296183]; LDB1 (BioGRID) [PMID 12874135, 32021282]; LIMA1 (BioGRID) [PMID 35568845]; LMO7 (BioGRID) [PMID 35568845]; LUZP1 (BioGRID) [PMID 35568845]; LYAR (BioGRID) [PMID 35568845]; MAP4 (BioGRID) [PMID 35568845]; MPRIP (BioGRID) [PMID 35568845]; MYH10 (BioGRID) [PMID 35568845]; MYL6 (BioGRID) [PMID 35568845]; MYO18A (BioGRID) [PMID 35568845]; MYO1B (BioGRID) [PMID 35568845]; MYO1C (BioGRID) [PMID 35568845]; MYO5A (BioGRID) [PMID 35568845]; MYO6 (BioGRID) [PMID 35568845]; NCCRP1 (BioGRID) [PMID 35568845]; NEDD4 (IntAct/BioGRID) [PMID 35044719]; NT5E (BioGRID) [PMID 35568845]; OXER1 (IntAct/BioGRID) [PMID 32296183]; PARP4 (BioGRID) [PMID 35568845]; PAWR (BioGRID) [PMID 35568845]; PLEC (BioGRID) [PMID 35568845]; PPP1R12A (BioGRID) [PMID 35568845]; PTPN6 (BioGRID) [PMID 30112836]; RAI14 (BioGRID) [PMID 35568845].
RNF38 interacts with RAN (BioGRID) [PMID 35568845]; RBM11 (IntAct) [PMID 35914814]; RNF114 (IntAct/BioGRID) [PMID 22493164]; RNF208 (IntAct/BioGRID) [PMID 32296183]; RPL31 (BioGRID) [PMID 35568845]; RPL7 (BioGRID) [PMID 35568845]; RUNX1 (BioGRID) [PMID 28536267]; SERPINB12 (BioGRID) [PMID 35568845]; SPECC1L (BioGRID) [PMID 35568845]; SPIDR (BioGRID) [PMID 30836988]; SPTAN1 (BioGRID) [PMID 35568845]; TGFBRAP1 (BioGRID) [PMID 30836988]; TGM3 (BioGRID) [PMID 35568845]; TP53 (BioGRID) [PMID 20308539, 23973461]; TP63 (BioGRID) [PMID 20308539]; TP73 (BioGRID) [PMID 20308539]; TPI1 (BioGRID) [PMID 35568845]; TRIM21 (BioGRID) [PMID 30836988]; TRIM25 (BioGRID) [PMID 29117863]; UACA (BioGRID) [PMID 35568845]; UBC (BioGRID) [PMID 25801170]; UBE2D1 (IntAct/BioGRID) [PMID 19549727]; UBE2D2 (IntAct/BioGRID) [PMID 19549727, 23973461, 25801170, 31048496]; UBE2D3 (IntAct/BioGRID) [PMID 19549727]; UBE2D4 (IntAct/BioGRID) [PMID 19549727].
RNF38 interacts with UBE2H (IntAct/BioGRID) [PMID 19549727]; UBE2N (BioGRID) [PMID 31638574]; UBR5 (BioGRID) [PMID 30836988]; WFS1 (IntAct) [PMID 32814053]; YAP1 (IntAct/BioGRID) [PMID 35044719]; ZDHHC17 (IntAct/BioGRID) [PMID 24705354]; ZNF185 (BioGRID) [PMID 35568845].